Organism: Homo sapiens
Source: Harmonizome dataset CCLE Cell Line Proteomics
Set type: cell line
Association: gene-cell line associations by differential expression of genes across cell lines
Measurement: protein expression by mass spectrometry

Genes (319):
RAD18, ENOPH1, MAPK8IP3, MPP3, CEMIP, PAX6, EMP3, TMEM185B, GRK2, FBXW7, SLC9A8, ESAM, MTSS1, TNFRSF12A, DNMT1, ZHX3, REEP3, ECHDC1, ATP23, MTCO2P12, MRPS24, DUSP11, MYO10, P3H3, F8A1,
RFX5, EXOG, CIAO1, RAB19, USP19, MAP2K6, BST2, MLF1, TMEM67, XRN1, MGAT2, GOLPH3L, CSTF1, BNIP3, RASSF8, LAMA1, SCO1, TNFRSF1A, CLIP1, SSR4, CPSF1, TRIM14, SLC43A3, TTYH3, PNP,
RTCB, LRRC57, TES, SH2D4A, CCT5, S100A16, LRCH1, COG2, PDRG1, MICOS13, EPN1, FBXO45, PDHA1, LOXL3, AP4B1, HM13, FLII, KLF3, RNF40, SASH1, TCTN3, ISYNA1, GSK3B, TEAD3, ARRB2,
MRPL51, PCDHGB2, SRRM1, FPGS, RO60, ZNF207, CEACAM5, YARS1, C2CD5, PTK7, FMN1, CDC40, KDM1A, POM121C, KSR1, IBTK, CBX3, ZBTB43, HCRTR1, FAM89A, YWHAE, SRSF9, SEPSECS, HLA-C, SACK1F,
TMED10, USP9X, PSMC6, HK3, SPTAN1, TUT4, APOOL, GNAQ, PLS1, MRPL36, MYO19, PPIB, UGGT2, CLCN2, MICAL2, SLC41A3, PRELID1, NDUFA10, CEP78, ACBD5, DCAF1, CNTN1, TMED5, LYZ, BPTF,
SLC35A3, NIT1, RPS15, GRB7, PTGES, CBL, MACO1, H3-3A, SLC25A31, VKORC1, CIAO2A, DHFR, GSPT1, TMEM135, EP400P1, HLA-A, SF3B3, RYR1, KIF23, KRT84, ARGLU1, SP100, HAGHL, MAGED2, ZNF511,
ARHGEF12, ARPP19, SMG1, NSF, CTSB, NCBP1, SLC12A5, TRIP4, DOCK7, IGHMBP2, TBC1D9B, ARFGEF1, PPIP5K1, UBE2V1, MLPH, NUP88, TBL1XR1, ADGRG6, DAGLB, CA9, PRDX6, NFKBIE, SIN3B, DAB2, ACTR8,
PRDM15, FGFR1, SAR1A, HMBS, PRPF6, CASP7, SPRR3, ATXN2L, LTN1, SLC39A7, GSTP1, RAB28, RHPN2, RPS6KA6, STN1, TEPSIN, NUDT2, NUDT4, RBMXL1, SMARCC1, TFB2M, CSPP1, SEPTIN6, PHIP, FAM120C,
TFAP2B, SUPT5H, DDX46, SLC25A26, ARMCX3, SCAI, ADGRA3, ADIRF, MTHFD1L, PWP1, PDXP, SLC44A2, RPS25, TAP1, TICAM2, ERCC2, SACK1D, GSPT2, RAC1, ZNF777, G3BP1, SLC25A3, CDC45, PGD, PAK4,
DNM1L, UBE2J1, PAX8, GLUD1, CD2AP, AGPAT3, MME, NME2, TMEM65, ENPP1, RCCD1, BRD8, HYCC2, ALDH18A1, EIF5A2, FASTKD3, STK16, HSPA4, USP4, SEPTIN5, NARS1, MAP3K4, NEK7, SNX13, EIF6,
RPL18A, PPIL4, MAPK3, EIF4B, HLTF, RIN1, CHSY1, JAK3, ACADVL, AKAP17A, FDXR, IQGAP3, UAP1, HID1, SMPD2, DPH1, FCHSD2, ELOC, TM7SF2, NPLOC4, PPM1G, MAP2K7, SLC49A4, SMPD1, TMED8,
ZNF48, BGN, FHIP2A, ATG5, PUS7L, BROX, LRG1, ACAA2, TRPV2, POP7, SNTB1, NUSAP1, TMEM161A, PHB2, SEC24A, EDEM3, TUBA4A, SIRT5, GSR, MRPS9, MGMT, SNAP29, PRDX4, CLYBL, WDR44,
STX5, COMMD9, CAB39, APP, TACC3, METAP2, NUCB2, ACSS2, MROH1, MRPS12, ATP8B1, NT5C3B, EXOC7, AGPAT5, PPM1E, ADGRF1, DNPEP, ACTR10, UGDH

Set: KYSE70_OESOPHAGUS
Esophageal Squamous Cell Carcinoma cell line (Cancer Cell Line Encyclopedia)
Link: https://depmap.org/portal/cell_line/KYSE70_OESOPHAGUS
